RAB18
Homo sapiens, miEAA, NPInter precursor

microRNAs (5):
hsa-mir-6807, hsa-mir-411, hsa-mir-26a-1, hsa-mir-30c-1, hsa-mir-222
